Organism: Danio rerio
Source: Gene Ontology annotations
Aspect: molecular function
Evidence codes: IEA electronic annotation; IMP mutant phenotype; ISS sequence or structural similarity

Genes annotated directly (1):
- ttll3 (tubulin tyrosine ligase-like family, member 3): enables, IMP PMID:19531357; ISS; IEA

Further genes annotated to more specific terms (1):
ift70

GO term: protein-glycine ligase activity
Catalysis of the reaction: ATP + glycine + L-glutamyl-[protein] = ADP + glycyl-L-glutamyl-[protein] + H+ + phosphate.
Identifier: GO:0070735
Synonyms: protein glycylase activity
Parent terms: is a acid-amino acid ligase activity; is a catalytic activity, acting on a protein
Child terms with annotated genes: protein-glycine ligase activity, initiating (1); tubulin-glycine ligase activity (2)
